Organism: Caenorhabditis elegans
Source: Gene Ontology annotations
Aspect: biological process
Evidence codes: IBA biological aspect of ancestor; IEA electronic annotation; ISS sequence or structural similarity

Genes annotated directly (3):
- mmad-1 (Methylmalonic aciduria and homocystinuria type D homolog, mitochondrial): involved in, IEA; IBA
- cblc-1 (MMACHC-like protein): involved in, ISS; IBA
- mmab-1 (Corrinoid adenosyltransferase MMAB): involved in, IEA

GO term: cobalamin metabolic process
The chemical reactions and pathways involving cobalamin (vitamin B12), a water-soluble vitamin characterized by possession of a corrin nucleus containing a cobalt atom.
Identifier: GO:0009235
Synonyms: cobalamin metabolism; vitamin B12 metabolic process; vitamin B12 metabolism
Parent terms: is a tetrapyrrole metabolic process
